PMC9399107-41467 2022 32627 MOESM6 ESM.xlsx-NK NKT And γδT Subsets-Gene Name γδT BHLHE40 BHLHE40
Homo sapiens, Enrichr library Rummagene transcription factors

Study: PMC9399107
Set type: gene sets mined from supplementary tables of open-access papers
Resource: https://rummagene.com/

Genes (515):
ISG20 RPLP1 CCNH PRKX CHMP1B SBDS HSPE1 RORA H3-5 UBC REEP5 CDKN1B BIRC3 HPGD KPNA2 ATP1A1 GSPT1 PRNP ILF2 LAG3 HNRNPA3 HINT1 BTG3 IRF1 GBP3
JOSD1 UPP1 CSRNP1 PABPC3 RPL17 HBP1 NFKBIA TOP1 NINJ1 STAT4 ZBTB1 MRFAP1 ETF1 DDX5 CNOT6L SLA ZFP36 GNG2 RASGEF1B PBX4 PERP RALA HMGA1 TRMO GPR171
IER2 RPS21 PPP1R2 TC2N RPS4X EIF4A3 WIPF1 CD96 CXCR4 SRSF2 RPL36A AUTS2 RPL30 PTMA HSPD1 GABARAPL1 TGIF2 NOP58 TNIP1 ATG101 RSL1D1 ZNF267 RHOH IRF2BP2 CYTIP
GPR183 GABARAPL2 SNX9 RPSA CDKN1A RPS3 CCNL1 GNAS CD6 MT2A PRR7 IFNG REL MTFP1 NFKB1 RPL18 ZFAND5 SAT1 HNRNPA1L3 CYCS SERP1 ODC1 SOCS3 HERPUD1 NDUFV2
POMP ATP6V0C RPLP0P6 TPT1 SLC3A2 RPS12 PTP4A1 PTPN7 YIPF5 RPS29 ARID5B GCHFR DDX3Y CD5 SLC25A3 NR4A2 FDX1 RPS16 TERF2IP HIF1A NFKBIZ CALM2 LMNB1 H3-3A NIBAN1
FRMD4B RPS7 TRAF4 GRAMD1B HSP90AA4P SKP1 RELA CD28 SATB1 KLRC4 APOBEC3G CREM B4GALT1 PGK1 RPL22L1 PPP1R2P1 ICAM1 DNAJB1 CD27 HSP90AB3P HLA-DRB4 DUSP4 RNF19A COTL1 KLF10
CTSA ITPRIP TTC39C TUBA1A LYST POLR2K RPS18 SFPQ ADGRE5 SRSF7 CRIP1 GABARAPL3 MAPK1IP1L HSP90AA1 LMNA MT-ND1 RPL28 IL7R SNRPG PNRC1 ISCA1 RPS14 PPP1R16B CD3E KLRC1
OAT VIM PPP1R15B TUBB4B SPOCK2 RPL10A MAP1LC3B RPL6 FYN KLF6 LUZP1 CLEC2D G3BP2 HLA-DRB1 FTH1 RGS2 SOCS1 HNRNPC JMJD1C MCUB CD44 HNRNPA0 PDCD4 AKNA RPL23A
CD3G SARAF TNFSF14 MAP1LC3B2 ZBTB16 SPTY2D1 PDCL3 RPL19 ARF4 NCF1C HERPUD2 TGIF1 RPL36 CCL4 SH2D1A HLA-DRB5 DUSP1 BTG1 RABAC1 ANXA5 PTMS PRKY SLC25A5 BCAS2 SURF4
HSPA8 ZC3H12A SNRPGP15 FOSB N4BP1 EEF1D TRAF1 RPL15 CST7 H2AZ2 RPL7A LITAF EEF2 NFATC2 MAP3K8 ISG20L2 TUBA1C TNFRSF1B SLC7A5 NFE2L2 CCDC59 AKIRIN1 UBE2B RPLP0 RGS10
FAU TGFB1 PPIF BRD2 LEPROTL1 RPS5 RALGAPA1 DUSP2 DENND4A RPS15A CRYBG1 HLA-DQB2 DDX3X SERTAD1 IL12RB2 ZPR1 RANBP2 MCL1 SUB1 CAMK4 HSPA5 RPL35A RPS27A NFKBIB ADGRE2
HSPA9 DDIT4 HLA-DQA1 SYAP1 CXCR3 GPR35 EIF1 ELF1 ANXA1 PBXIP1 PHLDA1 HNRNPCL1 CHD1 DUSP10 TRMT10C NAA50 KDM2B CD83 OTULIN HNRNPA1L2 BHLHE40 OAZ1 VPS37B TPT1P8 EML4
KLRG1 JUNB PDE4B FOSL2 SDCBP UBE2S MYH9 SRGN JUND ELOVL5 SKIL PIK3R1 HLA-DQB1 CCL4L2 DNAJA1 RPS26P11 PLIN2 RGCC RPS26 RPS8 TIPARP RPL32 PAIP2 RIC8A CD74
NFKBID RPL36AL DUSP5 ELL CD82 NXT1 YPEL5 RPL27A NCF1 NR4A3 ERN1 UBE2A HLA-DQA2 HNRNPUL1 UBE2D3 EEIG1 TRAT1 YWHAZ RPS13 IL21R DPP4 IFNGR1 MAGOH RPS6 CD55
GAPDH RPLP2 AMD1 GPR132 TAGLN2 PCBP1 GPR65 APOBEC3B RARA SLC2A3 HLA-DRA SYTL3 KDM2A RPL5 EEF1G RPL39 USP36 NDUFS5 CCNI HNRNPLL NPM1 NXPH4 FNBP1 PIM3 PABPC1
RPL13 PRELID3B SLC1A5 CCL4L1 ARL4A RAB9A MYADM CD2 CD69 OFD1 APOBEC3D SLC16A3 EEF1A1P5 SLC38A1 FOS APOBEC3H HLA-DRB3 SLC2A14 RAB5IF GADD45B HNRNPCL2 NAMPT OASL SMARCA5 EEF1A1
SRSF3 BCL2A1 OCIAD2 NRBF2 PMAIP1 MTHFD2 CSNK1D TNF DNAJB6 ALOX5AP FAM177A1 RPS9 NCF1B B3GNT2 CDK17 HNRNPCL4 STAT1 KDM6B RPS2 PMEPA1 LAPTM5 RPL18A EZR PER1 TNIP3
BAZ1A GTF2B NR3C1 LDHA GYG1 HSP90AB1 MAFF APOBEC3F IVNS1ABP PPP1R15A RPL24 RPL3 RUNX3 IL18RAP IDS KCNA3 NFKB2 RPS23 S100A10 RPSA2 DDX24 ITM2C BTG2 RPS19 RNF149
ZFP36L2 GYPC EMD RTKN2 HNRNPA1 CDC37 SELENOK ALDOA YBX3 CCR7 SH2D2A PTGER4 TSPYL2 JUN RPL26L1 PFKFB3 PPP1R2B DDIT3 RNF115 JMJD6 BZW1 TANK TOMM20 TENT5C IL27RA
GLIPR1 RPL26 TUBA4A SLA2 MICAL2 BCL3 SQSTM1 ITM2A ELL2 DNAJB9 DDX21 FKBP11 RPS27 STARD7 RPS25 CD3D MRFAP1L1 KMT2E GBP1 RPS28 ZFP36L1 RPL14 SERPINB9 NR4A1 EIF5
CCSER2 GZMK ARID5A RPS24 PRDX6 RPS15 PLP2 GBP2 PLK3 MT1X TNFAIP3 RELB PPP1R14B IFRD1 NCOR2
